NCI-H1092
Homo sapiens, Harmonizome dataset GDSC Cell Line Gene Expression Profiles

disease: carcinoma; classic small cell lung cancer (lung primary) (Cell Line Ontology, CLO_0007980)

Set type: cell line
Association: gene-cell line associations by differential expression of gene across cell lines
Measurement: gene expression by microarray

High expression (351):
ATP8A2, KLHL27, SETBP1, CBX5, MCM3AP-AS1, CNOT7, CDK8, THRA, NOL4, RRM1, NDUFB11, NUP58, RMST, SMC5, DHPS, PPAT, TRAPPC8, HMGXB4, CKAP5, CXXC4, USP27X, POU4F1, NUCKS1, HOXB5, ARHGAP32,
RUNDC3B, NPPA, COPG2, NOS1AP, TMEM106C, SDK2, CACNG2, LY6H, CCDC28B, CORO7, CA4, RTN3, DNAJC11, NFIB, RBM12B, CCDC15, ZNF638, LUC7L3, PPP4R2, THOC2, SLC25A36, CDK5R1, NCAM1, IPO9, KCNH7,
CELF1, RBM4, RBM26, LOC81691, KAT6A, MYCL, DGKB, PEX5L, CACNA1A, ABCC8, CDK18, PKD2L1, USP47, APTX, GAD2, PKNOX1, COPG2IT1, AP3M2, SV2B, BGLAP, KIAA1614, TAF9B, PRR11, RO60, DCTN3,
HSBP1, FOXB1, PER3, MAPK8IP1, FLRT1, ABLIM2, PAK3, TMF1, IFT74, KLHL29, GCH1, SRSF4, PPP1R9A, HNRNPUL2, B3GAT1, CEP295, UBQLN2, SPEN, USP7, RSF1, SF1, L2HGDH, POLD3, ARHGEF7, VDAC3,
TTC3, ST18, BARX1, CLDN5, ACTL6B, POT1, PRRG3, KLF12, KCNMB2, LRRC36, PPIE, CCDC102B, SCAPER, TCEAL2, YLPM1, BRD3, SSRP1, RBBP8, ZBTB44, RIMS2, GRK4, AGO3, RBFOX2, JADE1, CDH7,
ACYP1, EIF4G3, ZFHX3, SYT13, SCGN, GDI1, SYNGR4, RAD52, ESRRG, GOSR1, TRIM33, TUBG1, UBE2V2, CRISP2, SLIT1, DIRAS2, CACNA1I, RBBP5, TRIM24, RAP2A, ATOH1, TPR, ARL3, COX8A, TBP,
ZBTB20, LHX2, ABCA3, GNAZ, NRXN1, ADGRL3, TRIM9, DCX, PLEKHA5, NEB, DDC, FOXJ3, TAGLN3, USP2, NEK2, EI24, TRIM66, RUNX1T1, GRIA1, NAP1L4, ING3, CCNE2, SLC38A1, DICER1, MEOX2,
HMGN2, WDR7, KCNB2, SRRM1, TNFRSF25, TNMD, AMPH, MAN1C1, LINC00339, GPR6, HBQ1, MTMR1, LOC284244, ZNF271P, CDK14, NOL12, FKBP3, HOXB8, DGCR5, RPS6KA5, S100PBP, ISL1, LOC647070, KMT2A, DUSP26,
BICRAL, UBE2K, MBNL3, MARCHF6, TIPRL, SCIN, HOXD3, SEZ6L, NDST4, UBXN7, PPP4R3A, THAP3, PCSK1N, CHD5, GSE1, CCNT2, ARG2, FGF9, AHCYL1, GPC6, LRRTM2, INSM1, TRIT1, CDC5L, TUG1,
TOPORS, HAUS7, KCNJ12, OTOR, SUZ12, WNK1, LRRN2, GPHN, USP48, MCM4, USP11, EIF1AX, TNPO2, CRMP1, POLA2, UPF3A, HIRIP3, SNCB, CHD9, RALGAPA1, XRCC3, IGSF9B, EPRS1, LEFTY1, USH2A,
RBFOX1, B4GALT2, TOP2A, FOXA2, SLC22A17, HMBOX1, FADS1, GAD1, TXNL4A, SYP, ASRGL1, DSCAM, KPNB1, NCAN, NR0B2, NKX2-1, CAMK2B, UQCR11, LPL, PABPN1, GNG4, NFASC, CACYBP, ATP6V0B, KHDRBS1,
CHST8, CACNA1E, RSPH14, PARK7, UNC13B, CTNNBIP1, HDAC6, ALAS2, MADD, PGAP1, OCRL, SSX2IP, ASB8, KCTD12, ATRX, CERS6, RPL3L, TPD52, ATP6V0E2, PSMB1, ZMYM2, MTMR9, SCN2A, ARC, SEMA6D,
DYRK1A, TRA2A, RUFY3, RBPJ, CAMK1D, CHODL, DOC2A, HTR3A, GRIK5, RDH16, GNAQ, BACE1, ERI3, ZCCHC2, ALMS1, SLC18A1, CDK5R2, PRPF3, CEP350, MAPT, HDAC2, MAGI2, RXYLT1, AUTS2, CRYBA2,
LRP2BP, MORF4L2, HCFC2, ZMYM3, PHF21A, THYN1, BAIAP3, GTF2I, ELAVL3, TIMM17B, CTRC, CAP1, PSD, DACH1, KMT5B, ZNF148, DDX25, WHRN, NASP, NOVA1, CACNA1S, PPP2R5E, EYA4, GRP, KLHDC8A,
CEP170

Low expression (225):
NPHP4 HADHB DHX16 MAT2B TIMP1 TBC1D22A MRPS12 PRR5 LRRC47 CEP104 DUSP11 RFXANK CIB1 PLIN3 MYL4 IMP4 ZSCAN5A SLC61A1 RASSF8 GLRX3 ELL2 SSR1 GLIPR1 BLVRB MRPL35
IFITM3 MKNK1 ECD BCL7C ORAI3 METTL1 APOBEC3C H2BC14 F9 CYP2A6 YIPF1 SS18 PSMD9 TAGLN2 XRCC4 RBM19 STK17A TTC27 ISG15 RAB21 TXNDC5 NPAS2 BLZF1 CNN2 ARPC3
MOB1A MC1R BTN2A1 SLC8B1 SLC17A7 MAPKAPK3 FLII AVEN HARS2 SKIC8 SLC2A9 RPP40 TNK1 WDR73 DFFB CMPK1 CARTPT PTGER4 GRN CEMIP2 USP24 TBK1 SCP2 GLTP WDR55
SPG21 NUCLEOLIN EFCAB14 MCAT GTPBP4 RRAS UXS1 BPNT2 PRDX6 GSTO1 ACOT9 RIPK2 HMGN4 MCC GAN GNG5 CD80 RNF41 CLDN8 AIPL1 GCC2 SFT2D2 CHMP1B UBE2N CDK11B
ATXN10 TNFRSF10B PCBP1 TSC22D4 PSMA5 ADAM10 KDM8 CLIC1 SLC35F5 EGR2 NFKB2 ZNF217 LNPEP IER3 BTN3A2 RHOH ATG5 PEX13 TMEM131 DRAM1 PVT1 POP5 AP3B1 POP4 SAR1A
BNIP2 CDC14A MCCC2 MUC3B SLC35F2 ARTN SNAP23 IBTK FAM149B1 TNIP1 ETF1 FBXW10B MGAT1 RALB JAK1 NQO2 CASP8 CASP7 PANK3 ARSB ATF1 COQ10B RPL31 TRIP12 RHOC
SDF2 RGS10 PPARD PIGB HTR2C TRIM48 CDC50A HLA-DMA PDCD6IP SUPT4H1 PMP22 VDAC1 CD58 ZFP36 YIPF4 SNX17 REEP5 UGP2 LMAN1 FPGT SAMM50 MAP3K6 LARP4B INO80B NUP50
ACY1 PTGER3 TMEM59 ECHDC2 PML GREM2 TNFRSF1A POLD4 BAIAP2L2 ZFYVE21 SUCLG2 TAP1 ADAM21 ZNF460 OR3A2 CASP5 ERBIN LYRM4 PYHIN1 EXOC5 SMOX GHITM APOL6 PTGES LAT
TRAF6 RAP2B DNPEP RER1 RMDN3 HEG1 SYPL1 NAT1 GABRA1 CNR2 HLA-E EEF1E1 NPC2 C1D FADS3 EFNA4 H2BC3 NOL7 LASP1 APOBEC3B HNRNPF NRBF2 NIF3L1 MCFD2 CREG1
